# PMC9637947-mmc3.xlsx-sign Up-Reg Tier I 75-Gene Name

Organism: Homo sapiens
Source: Enrichr library Rummagene signatures
Set type: gene sets mined from supplementary tables of open-access papers
Resource: https://rummagene.com/

Labelled up (274):
AAK1, ABCF1, ACIN1, ACLY, ADD1, AFAP1, AFDN, AGFG1, AHNAK, AKAP13, AKAP17A, AKAP17BP, AKT1, ALDOA, AMPD2, ANK1, ANXA2, ANXA2P2, AP3D1, APBB1IP, API5, ARGLU1, ARHGAP1, ARHGEF17, ARHGEF6,
ATXN2L, BCKDK, BCLAF1, BIN2, BRAF, CAMK2D, CANX, CARHSP1, CASC3, CAV1, CBX3, CCDC6, CCDC86, CCNK, CCNL1, CCNY, CCNYL1, CCNYL2, CCNYL3, CD2AP, CDH6, CDK11A, CDK11B, CDK13, CDK17,
CHAMP1, CHCHD3, CLASP1, CLASP2, CLASRP, CLN6, CLTC, CNOT12, CRYAB, CTNND1, CTTN, DBN1, DDB2, DKC1, DMTN, DNAJC5, DTD1, EIF2A, EIF3B, EIF3C, EIF3CL, EIF4ENIF1, EIF5B, ENSA, EPPK1,
EPS15L1, ESYT2, EVL, EXOC1, FARP1, FCHO2, FKBP15, FLNA, FLNC, FMNL1, G3BP1, GAPVD1, GBF1, GIGYF1, GIGYF2, GLYR1, HBA1, HBA2, HBB, HBD, HDGF, HNRNPA1, HNRNPA1L2, HNRNPA1L3, HNRNPA3,
HNRNPD, HNRNPK, HP1BP3, HS1BP3, HSF1, HSPB1, IGF2R, IRF2BP2, ITPR1, ITPR3, ITPRID2, ITSN2, JPT1, KHDRBS1, KIF1B, KLC1, KRT8, LARP1, LARP7, LBR, LCP1, LIMA1, LMNA, LMNB1, LSP1,
MACF1, MAP1B, MAP1S, MAP2, MAP2K2, MAP3K2, MAP4, MAP7D1, MAPK1, MARCKS, MATR3, MICAL3, MNDA, MTDH, MYO18A, MYO9B, NAGK, NCK1, NDRG1, NECAP2, NELFE, NIPBL, NOP56, NR3C1, NRDC,
NSFL1C, NUCKS1, NUCLEOLIN, NUMA1, NUP155, NUP98, OSBPL3, PABIR1, PBXIP1, PDLIM5, PEA15, PELP1, PFKL, PGK1, PGM2L1, PGM3, PGRMC1, PGRMC2, PHLDB2, PHRF1, PI4K2A, PIEZO1, PLEC, PLEKHO2, PLXDC2,
PML, PNN, POLR2A, PPFIA1, PPFIBP1, PPHLN1, PPIG, PPP1R10, PPP1R12A, PPP1R9B, PRKAR1A, PRKD2, PRKRA, PRP4K, PTPN12, PTPRC, PYHIN1, RAB3GAP1, RABGEF1, RALY, RBM10, RBM14, RBM14-RBM4, RBM15, RBM39,
RCC1, RCSD1, RETREG3, RMDN3, RPS3, SAFB, SCAMP2, SEC22B, SEC31A, SERBP1, SF3B2, SH3BP5L, SIPA1, SIPA1L1, SLC12A7, SLC28A1, SLC35H1, SLC4A1, SLTM, SLU7, SNIP1, SNTB1, SNX1, SNX3, SON,
SPTAN1, SRRM1, SRRM2, SRSF11, SRSF9, STIM1, STK11IP, SYNPO, SYNRG, TAGLN2, TBC1D4, TCOF1, THOC2, THRAP3, TJAP1, TJP2, TMEM230, TMPO, TNS1, TNS3, TOMM70, TP53BP1, TP53I11, TPD52L2, TRAFD1,
TRIM28, TRIM3, TXLNA, UBAP2L, UBE2J1, UFD1, USF1, USP8, VAPB, VDAC1, VIM, VIPAS39, WDR44, WDR77, WRNIP1, YAP1, ZC3H13, ZC3H18, ZC3HC1, ZDHHC5, ZFP36L1, ZFR, ZNF638, ZYX

Study: PMC9637947
